Gene set: bmpr1b
Species: Homo sapiens
Database: Harmonizome dataset GeneRIF Biological Term Annotations
Description: bone morphogenetic protein receptor, type IB. This gene encodes a member of the bone morphogenetic protein (BMP) receptor family of transmembrane serine/threonine kinases. The ligands of this receptor are BMPs, which are members of the TGF-beta superfamily. BMPs are involved in endochondral bone formation and embryogenesis. These proteins transduce their signals through the formation of heteromeric complexes of 2 different types of serine (threonine) kinase receptors: type I receptors of about 50-55 kD and type II receptors of about 70-80 kD. Type II receptors bind ligands in the absence of type I receptors, but they require their respective type I receptors for signaling, whereas type I receptors require their respective type II receptors for ligand binding. Mutations in this gene have been associated with primary pulmonary hypertension. Several transcript variants encoding two different isoforms have been found for this gene. [provided by RefSeq, Feb 2012] (NCBI Entrez Gene Database, 658)
Set type: biological term
Association: gene-biological term associations from literature-supported statements describing functions of genes
Measurement: association by literature curation

Genes (7):
- BMP15 (bone morphogenetic protein 15)
- BMPR1A (bone morphogenetic protein receptor type 1A)
- BMPR1B (bone morphogenetic protein receptor type 1B)
- BMPR2 (bone morphogenetic protein receptor type 2)
- MUC16 (mucin 16, cell surface associated)
- SMAD1 (SMAD family member 1)
- SMAD5 (SMAD family member 5)
